Gene set: Arthritis, Collagen-Induced
Species: Homo sapiens
Database: Enrichr library DisGeNET
Set type: genes associated with a disease
Resource: https://www.disgenet.org

Genes (43):
SAA1, DNMT1, STAT3, IL33R, CRP, STAT1, IL10, ABCB1, CP, GSK3B, CAT, PTGER4, IL33, TAC1, MIR26A1, COL2A1, SFRP4, ALB, IL4, TXNDC5, CD69, IL17A, RAG2, CALCA, MPO,
DNASE2, EGFR, AHR, ACSL4, VEGFA, ACSL5, LEP, FCGR1A, IL1B, ACSL1, IL13, MMP3, MIR152, TNF, IFNG, ADIPOQ, TNFRSF11B, IL6
